microRNA set: GO0016573 histone acetylation
Species: Mus musculus
Database: miEAA, miRWalk GO mature

microRNAs (14):
- mmu-mir-132
- mmu-miR-132-3p
- mmu-miR-136-5p
- mmu-miR-149-5p
- mmu-miR-15a-5p
- mmu-miR-190a-5p
- mmu-miR-200b-3p
- mmu-miR-223-3p
- mmu-miR-30e-5p
- mmu-miR-324-3p
- mmu-miR-340-5p
- mmu-miR-362-5p
- mmu-miR-425-5p
- mmu-miR-7b-5p
